pollen hydration
Arabidopsis thaliana, Gene Ontology annotations

The process in which water is taken up by pollen.

Identifier: GO:0009859
Parent terms: is a water transport; part of pollen-pistil interaction
Aspect: biological process
Evidence codes: IMP mutant phenotype

Genes annotated directly (3):
- AT2G17010 (Mechanosensitive ion channel family protein): acts upstream of or within, IMP PMID:26494758
- GRP17 (glycine rich protein 17): acts upstream of or within, IMP PMID:10655594 | involved in, IMP PMID:10655594
- SNF4 (sucrose nonfermenting-like protein): acts upstream of or within, IMP PMID:27472382
